Transcription factor: FOXR2 (forkhead box R2)
Species: Homo sapiens
Database: ChEA3 tissue library, ovary
Content: genes co-expressed with the factor in samples of this tissue

Co-expressed genes (300):
CNOT7P2, OR10AB1P, NOC2LP2, RAC1P6, CTD-2057J6.2, AC112198.1, RPL23AP93, IGBP1P3, ALOX12P1, RP11-635O16.1, RP5-828K20.1, RP11-206P5.1, AC009274.6, RP11-96L14.7, DSTNP4, NAT8B, ENO1P3, ACE3P, RP11-261C10.8, RP11-277I20.3, UTY, AC005255.6, TNPO1P3, SUGT1P2, IGBP1P5,
RHOT1P1, RBM22P1, MRPL48P1, DEFA10P, KRT18P57, EIF4A1P8, ENO1P2, LILRB5, GJD4, SLC6A3, OR7E101P, GAPDHP75, COL6A4P2, RP11-497H16.5, CCDC116, RFT1, RP11-357K9.2, CUZD1, DUX4L51, VN1R1, CFL1P2, FSAF1, OR51G2, RPL23AP32, NYX,
HNRNPA1P68, RP11-611L7.2, MSNP1, FSCB, KIF4B, CTB-167G5.6, RPL23AP34, RP11-700P18.1, ZNF835, PRAMEF2, CT45A11P, HMGB1P27, RP11-578O24.2, CWH43, RP11-227D13.2, SNRPD1, RCC2P7, AC074141.1, SPATA3, GJD2, MRLN, NPAP1P2, NCR3, PALM2AKAP2, ZNF544,
BCO2, TMEM253, HMGB3P8, SERF1A, NODAL, MFAP1, KRT8P12, FAM90A27P, SPATA7, ZNF676, OSTCP1, FDPSP8, RPS20P33, MTCO1P25, CENPIP1, TERB1, TTC23, NDUFA5P11, ZNF174, ABCB10P1, FRMPD1, EIF4A1P9, TRIM7, KDSR, TBX6,
PGBD3, PSAPL1, TRIM5, ZP4, NFE2, QRSL1P3, KYAT3, ITK, RP11-20L24.1, AC011242.5, MAPK8, RP11-234A1.1, NIM1K, BPIFA3, TSPO2, OR2AT4, ZNF711, POFUT3, AGBL2, RP4-775C13.1, TNPO1P2, MSANTD2, SAYSD1, FDPSP5, SYN3,
AC013410.1, GHDC, RPS2P52, RP1-140J1.4, RNF39, RP11-175P13.3, FDPSP1, AC024560.3, MYOCD, PLEKHD1, CCDC170, TMEM78, PKMP2, DUSP28, AC009060.2, POMZP3, TUBB8P7, HSH2D, RALGPS1, CTD-2262B20.1, RP1-232L22__B.1, KIR2DL1, PEX5L, VPS33A, VMAC,
TAS2R3, CEP57L1, SOCS7, NUP35, LETM2, FAR2P2, GGCX, MTCO1P55, CLIC4P1, IL17RD, TMPRSS11BNL, KLHL2, CT45A2, HCG27, GRAMD4P7, SLC47A2, FOXD2, IFNG, LL0XNC01-116E7.1, ZCCHC18, CA14, ARHGAP6, RP1-164F3.8, RP11-757F18.3, UBXN1,
DYNC2LI1, RP11-793H13.10, PRR23C, MTND5P11, PPP1R14BP2, LINC03042, RP11-530N7.2, ACSBG1, DYNAP, TAS2R43, FBXL22, CIMAP1D, MAN1C1, CTSW, PCBD2, FBXW10, PHKB, LYPD5, CNTNAP3P1, DHRS1, ZNF669, ZNF385C, EGFLAM, DGAT2, MSS51,
CALHM5, ACKR1, SLC25A45, LMX1A, PRPF39, TRGC2, MNS1, ZNF773, CCDC74BP1, RP11-454F8.2, COLQ, AF111168.1, FAM216A, H3P16, GABRA2, KRT8P1, FHIT, APOBEC3D, TARS3, L3MBTL4, RP11-492I2.1, TRIM6, RP11-458D21.5, RP11-562A8.1, CLEC7A,
CTD-3148I10.9, SPARCL1, CCDC152, GU182352.1, FPGT-TNNI3K, RNF138P1, ERCC8, ZSCAN12, REPS2, LGI4, FNBP4, MLIP, RPL17P50, TH, FBXW12, ZNF549, CATIP, BRWD1, SEC14L6, KBTBD4, ZNF683, ZYG11A, HVCN1, PTPN6, RASGRF1,
CCT6A3P, AC069063.2, RP11-354K4.1, ZNF385D, PGAM1P11, RP11-667M19.9, SLC4A1, EEF1A1P14, DNAJC5B, LOXL3, PHTF1, HEMK1, PPM1M, LILRA2, RP11-844P9.2, ALG9, CDC73, PLA2G6, FBXL2, RCN1P2, WDR19, RP11-561O4.1, SLITRK5, PCCA, SEC14L1P1,
CLK3, IDO2, CICP27, AC111200.2, PRKCE, CYP27B1, SCN2B, ZNF625-ZNF20, ZNF532, SRSF6, PLD1, DAQB-331I12.15, FAM9C, XXBAC-BPG181M17.5, MRPS31P5, AP1S3, RP11-169L17.3, PABPC1P11, RPL9P3, KRT18P37, LARP7, GFOD2, ESRRAP2, PDILT, LRRC74BNL
